oxidative stress
Mus musculus (genes given as human orthologs), Harmonizome dataset MPO Gene-Phenotype Associations

condition characterized by an accumulation of free radical groups in the body, which creates a potentially unstable and damaging cellular environment linked to tissue damage, accelerated aging, and degenerative disease; can result from many factors, including exposure to alcohol, medications, poor nutrition, trauma, cold or toxins; may be indicated by low antioxidant levels measured in blood plasma (Mammalian Phenotype Ontology, MP_0003674)

Link: http://www.informatics.jax.org/searches/Phat.cgi?id=MP:0003674
Set type: phenotype
Association: gene-phenotype associations from phenotyping studies of knockout mice
Measurement: association by various assays depending on phenotype

Genes (76):
- PDSS2 (decaprenyl diphosphate synthase subunit 2)
- NDUFS4 (NADH:ubiquinone oxidoreductase subunit S4)
- GSTZ1 (glutathione S-transferase zeta 1)
- APOE (apolipoprotein E)
- MSTN (myostatin)
- MSRB1 (methionine sulfoxide reductase B1)
- PEX11B (peroxisomal biogenesis factor 11 beta)
- TOP1MT (DNA topoisomerase I mitochondrial)
- STEAP4 (STEAP4 metalloreductase)
- AIFM1 (apoptosis inducing factor mitochondria associated 1)
- HFE (homeostatic iron regulator)
- MTM1 (myotubularin 1)
- GCLM (glutamate-cysteine ligase modifier subunit)
- NOX4 (NADPH oxidase 4)
- SHC1 (SHC adaptor protein 1)
- PLEKHA5 (pleckstrin homology domain containing A5)
- PON2 (paraoxonase 2)
- TIGAR (TP53 induced glycolysis regulatory phosphatase)
- FTH1 (ferritin heavy chain 1)
- NFE2L1 (NFE2 like bZIP transcription factor 1)
- GPX4 (glutathione peroxidase 4)
- COQ9 (coenzyme Q9)
- SGMS1 (sphingomyelin synthase 1)
- PPM1K (protein phosphatase, Mg2+/Mn2+ dependent 1K)
- ADIPOQ (adiponectin, C1Q and collagen domain containing)
- JUN (Jun proto-oncogene, AP-1 transcription factor subunit)
- MSRA (methionine sulfoxide reductase A)
- TP53 (tumor protein p53)
- GLMP (glycosylated lysosomal membrane protein)
- GPX7 (glutathione peroxidase 7)
- GSTA4 (glutathione S-transferase alpha 4)
- HUS1 (HUS1 checkpoint clamp component)
- KL (klotho)
- PRDX6 (peroxiredoxin 6)
- SOD2 (superoxide dismutase 2)
- XDH (xanthine dehydrogenase)
- PRDX4 (peroxiredoxin 4)
- ATP7A (ATPase copper transporting alpha)
- FBXL5 (F-box and leucine rich repeat protein 5)
- ZFP36 (ZFP36 zinc finger CCCH-type)
- RCAN1 (regulator of calcineurin 1)
- AHSP (alpha hemoglobin stabilizing protein)
- FBLN5 (fibulin 5)
- RALBP1 (ralA binding protein 1)
- SOD1 (superoxide dismutase 1)
- RNF7 (ring finger protein 7)
- SQSTM1 (sequestosome 1)
- LDLR (low density lipoprotein receptor)
- PLIN5 (perilipin 5)
- USP10 (ubiquitin specific peptidase 10)
- POLG (DNA polymerase gamma, catalytic subunit)
- CLP1 (cleavage factor polyribonucleotide kinase subunit 1)
- ADM (adrenomedullin)
- WRN (WRN RecQ like helicase)
- TRPM2 (transient receptor potential cation channel subfamily M member 2)
- SELENOF (selenoprotein F)
- VASN (vasorin)
- RGN (regucalcin)
- CAMK2D (calcium/calmodulin dependent protein kinase II delta)
- PON3 (paraoxonase 3)
- CYP11B1 (cytochrome P450 family 11 subfamily B member 1)
- XPC (XPC complex subunit, DNA damage recognition and repair factor)
- NCF1 (neutrophil cytosolic factor 1)
- ABCB10 (ATP binding cassette subfamily B member 10)
- KCNA1 (potassium voltage-gated channel subfamily A member 1)
- PON1 (paraoxonase 1)
- TP53INP1 (tumor protein p53 inducible nuclear protein 1)
- NFE2L2 (NFE2 like bZIP transcription factor 2)
- HMOX1 (heme oxygenase 1)
- CBS (cystathionine beta-synthase)
- PINK1 (PTEN induced kinase 1)
- ATM (ATM serine/threonine kinase)
- GPX1 (glutathione peroxidase 1)
- SLC40A1 (solute carrier family 40 member 1)
- ASS1 (argininosuccinate synthase 1)
- PCLAF (PCNA clamp associated factor)
